Organism: Homo sapiens
Source: miEAA, miRWalk Diseases mature

microRNAs (1):
- hsa-miR-155-5p

microRNA set: Dermatitis
